L-DOPA receptor activity
Sus scrofa, Gene Ontology annotations

Combining with L-DOPA to initiate a change in cell activity. L-DOPA is the modified amino acid (2S)-2-amino-3-(3,4-dihydroxyphenyl) propanoic acid, and is the precursor to dopamine, norepinephrine (noradrenaline) and epinephrine.

Identifier: GO:0035643
Synonyms: L-beta-(3,4-Dihydroxyphenyl)alanine receptor activity
Parent terms: is a neuropeptide receptor activity
Aspect: molecular function
Evidence codes: IBA biological aspect of ancestor

Genes annotated directly (2):
- F1SG22: enables, IBA
- A0A286ZZS9: enables, IBA
